Organism: Homo sapiens
Source: Harmonizome dataset CTD Gene-Disease Associations
Set type: disease
Association: gene-disease associations by manual literature curation
Measurement: association by literature curation

Genes (2179):
ATP7B, GFER, MAPK8, TNF, KRT8, KRT18, GPNMB, CAST, SERPINC1, FST, CD74, INS, HGF, ALB, INHBA, POMC, FAS, IL1RN, FASLG, CSF3, GC, CYP3A4, CASP3, IL6, NOS2,
IL1B, CAT, BCL2, BAX, RELA, JUN, ABCB1, CCL2, CXCL8, PPARG, MAPK1, MPO, NR3C1, HMOX1, MAPK3, ICAM1, VEGFA, SOD2, IFNG, DDIT3, CASP8, PTGS2, ABCB11, LEP, CDKN1A,
IL1A, FOS, NFKB1, AKT1, PARP1, NFKBIA, IL10, ABCC2, CYP2E1, SERPINE1, CCND1, GSTP1, CXCL10, GPT, CASP9, CYP2C9, BCL2L1, EIF4EBP1, CXCL2, CYP1A2, ACTA2, TGFB1, CFLAR, PPARA, AGT,
EGR1, MMP9, MAPK14, MMP2, VCAM1, RB1, NQO1, ABCC3, NFE2L2, IGF1, TP53, CDKN1B, GCLC, NR1I3, DUSP1, SLC22A2, MYC, CEBPA, ABCC1, GPX1, NR1I2, ALDH1A1, CTNNB1, COL1A1, FASN,
UGT1A1, SOD1, POR, PCNA, GADD45A, BID, IGFBP1, HMGCS1, IL4, GSK3B, CYP1A1, TNFRSF10B, CCN2, BIRC5, NUPR1, CCNA2, SLC22A1, NOS3, FMO1, CYP2D6, CXCL1, EDN1, ADIPOQ, GSTT1, SPP1,
TIMP1, SLC22A6, ABCG2, CASP7, HSPA1A, HSPB1, CYP3A5, PPP1R15A, ALDH2, CES2, H2AX, ME1, PTGS1, SLC22A7, CCND2, CEBPB, SREBF1, INHBE, CPT1A, TIMP2, SLC2A1, CDH1, SLC22A5, APOA1, GPAM,
HSPA5, GSTA2, MMP13, PCK1, LDLR, ATF3, ODC1, CYCS, THRA, ID2, CAV1, SLC2A3, TNFSF10, MAP2K2, MMP3, ANGPTL4, STAT3, JAK1, CD36, BAD, PDK4, EDNRB, S100A9, STAT1, BAK1,
ABCC4, GSR, GCLM, IGFBP3, CREM, F3, S100A8, STMN1, GPX2, OTC, BDNF, GSTA1, DDIT4, SCD, CCNG1, HMGB1, COL1A2, ECI1, IL18, IL5, CCNB1, CYP2C19, CYP2C8, HSD17B4, COL3A1,
CYP2B6, SLC27A2, HMGCR, TXNRD1, CYP1B1, SELE, GSTM1, CDK2, SNCA, PDGFRB, HSPD1, PPARGC1A, FADS2, EHHADH, TGFBR2, ABCA1, HDC, LCN2, MTTP, GNAI2, UGT1A6, LPL, DNAJB9, RAD50, ASL,
CRP, PSMC5, SCARB1, IL2, UGT2B17, TAT, RPA2, UCP2, CCL5, HAL, BCL2L11, ASNS, GDF15, MAPK9, ECHS1, RNASE4, PDIA3, SLC22A8, PKLR, XDH, DGAT1, CX3CL1, INSIG1, IL1R1, NR3C2,
TGFB2, REN, MCL1, LPIN1, NR0B2, G6PC1, ENPP1, KDR, HIF1A, PPP3CA, RPS6, EGFR, UNG, GCKR, ENC1, E2F1, BNIP3, CDK4, HNF4A, OAF, ACIN1, PLIN2, DEPP1, LIPC, CD44,
HSPA8, NOX4, PC, SLC10A1, FDPS, ADH4, GAPDH, SQSTM1, EIF2AK3, FABP1, SULT1A1, C1S, CCL3, CYP7A1, AIFM1, HSP90AA1, PRL, TLR4, SLC6A6, GZMA, RRM2, DNMT1, IRS1, FOSL2, NAP1L1,
SRXN1, TK1, CCND3, ACO1, HMGCS2, APP, TGFBR1, GJB1, FN1, NR4A1, COX4I1, XIAP, ENPEP, PRDX2, LOX, AHR, ATP5F1B, MTOR, CRYAB, VNN1, PPARD, DCXR, VLDLR, HBEGF, ACOT4,
TNFRSF1A, TRIB3, PDGFB, CYP27A1, ARG1, HSPH1, ATF4, ACTB, KLF2, MKI67, C3, TNFRSF11B, AKR7A3, KLF4, ADORA2A, TF, APAF1, RGS4, FABP4, CYBA, ADM, ARNT, EGF, TANK, APOB,
NRP1, FGA, MSMO1, UBA52, APOE, HPGD, PRDX1, GSS, NGFR, EPHX1, GOT1, INSR, CBR1, GRINA, TFRC, CD55, MYADM, F2, GEM, BBOX1, ACOX1, CCNE2, GAMT, KCNH2, NPY,
UQCR11, CTH, OAT, FMO3, MT1A, UGT1A4, FDFT1, SULT2A1, MXD1, STAR, AGTR1, SERPINH1, SOCS3, TXN2, HTR2C, NCF1, IGFBP5, TJP1, ACACB, PSAT1, THNSL2, ABHD1, CMBL, RPS14, POU2F1,
DPP4, ABAT, HAO2, MCM5, ENO1, ADIPOR2, SLCO2B1, SRC, GTF2H5, SRPRB, ACO2, CSAD, SLC22A12, DECR1, CDO1, ETS2, DUT, SDHC, BTG2, LEPR, DHCR24, RRAS2, SLCO1B3, HSD11B1, NGF,
CCNE1, ATP2A2, CYP17A1, TMED7, TEX261, PLA2G4A, SHMT1, ABHD14B, CYP19A1, PRKCE, RAD51, VTN, JUNB, NFKBIZ, LCAT, SMAD2, HSD3B2, ENPP2, PHYH, PON1, HMGB2, PTK2, CPN1, HGD, APOA4,
RPS6KB1, GBP2, RAC1, ALDOA, CHUK, CFI, CHDH, GJA1, CXCL12, CLU, VIM, UBC, LITAF, IFRD1, CITED2, LSS, GADD45B, RPS19, GPLD1, IL12B, GH1, ACSL1, KIF2C, ABCC6, GFAP,
SLC40A1, AKR1D1, ASS1, COPG1, PRKAA2, SRM, TMEM97, AADAT, MGST1, UGT1A9, MBP, RHOB, TUBA1A, ALAS1, SLC16A1, GPX3, MDM2, CBS, NR4A2, PGD, MT2A, RXRA, CDC25A, CREB1, HEXIM1,
ACADL, BACE1, CDK1, PRKD3, DMAC2L, ATP5F1E, SLC22A9, BAAT, GFRA2, IRS2, TAC1, DUSP10, TEK, CALM1, ADORA1, SLC3A2, IRF1, MMUT, PRKCA, IKBKB, KLF6, LHB, SPARC, MARCKS, S1PR1,
JUND, SDS, SERPINA6, SFXN1, CTSB, PIK3R1, S100A11, SORD, SP1, CHEK1, SLC46A1, PHLDA2, DNAJA1, MYH7, MMP1, ATM, PCSK6, ABCG5, TNFSF11, FGF21, CYP26A1, GLUL, EIF1, PTEN, ACSL6,
IGF1R, G6PD, SDC2, MYH6, CA2, PRKCB, HSF1, GHR, THRSP, ADTRP, RNF152, MYO1D, ACHE, SERINC3, IGFBP2, VCL, SLCO1B1, NDRG2, DNAJC3, SLC1A5, CTSD, EPHX2, BBC3, FOSL1, THBS1,
TGIF1, GRB14, NIBAN1, WDR26, SLC6A4, UGT1A10, NPPA, ID3, ZWINT, CAPN1, FAAH, ASPM, FOXO1, ACACA, CP, PRKACB, CDC6, ACOT1, TGM2, NPPB, TLR2, TBX21, SELL, FKBP4, CUBN,
SLC23A1, CISD1, PDLIM7, GOT2, NR1H3, HPRT1, ITPR1, NAMPT, DHCR7, TXNL1, PEX11A, SLC27A1, CCN1, NFKB2, DPYD, EIF2S1, CHKA, ACOT12, FMO2, DGAT2, EFNA1, EIF2A, HSPE1, HSP90AB1, MYO1E,
BACH1, SOX17, CDKN1C, DIO1, PRKCZ, IDI1, DNAJB1, CYB5A, APOC1, PLK4, IDH3A, CHEK2, LYZ, SLC25A13, NRG1, PRLR, HERPUD1, ARC, COMT, TAGLN, SLC16A6, KLF5, MAOA, FKBP5, CAPN2,
PSMB3, CPS1, NAPEPLD, PIGP, CYP8B1, ALDOC, COX6C, ANGPTL2, GSTM2, CLIC4, SRSF1, NR1H4, HSPA2, PLG, SQLE, PSMA2, FABP2, PTPRF, APCS, NUCB2, IL33R, TMED2, MANBA, SH3GL3, TTR,
THRB, EGR2, MRO, SOCS7, XBP1, FSHB, NR1D1, LDHB, SOCS2, GATA3, MAP2K1, IL12A, PLAUR, TIMM10B, CCNH, SLC25A3, CLDN1, TNFSF9, GNAI1, INSIG2, DEXI, MXRA7, SLC66A2, NFX1, GCSH,
INHBC, CREBBP, PSMD4, STAT6, SLC39A14, CA3, UBE2N, MVP, HTRA1, CAMK2A, ECH1, CDK6, ITGA2, SLC22A4, SLC25A20, APOA2, MAP2K6, MYD88, PTP4A1, MT-CO1, CASP2, PAK6, C8B, TJP2, GULOP,
GLS2, CEBPD, GAP43, HSPA9, RELN, ALAS2, GRIA3, RFC3, NEDD4L, MAP2K3, NUCLEOLIN, PLAT, TOP2A, CD14, AR, KLF15, ERP29, ARRDC3, AP2M1, NAA38, RGS2, ITIH4, PLAAT3, DLC1, HSDL2,
KIF20A, ATF5, PGAM1, TMEM98, PRPSAP1, ITGB1, HTR1A, FGF2, RIPK2, PCTP, MAP2K5, ST13, ANXA3, UGT2B7, SERPINA1, MAT1A, DBP, AGTR2, HSD11B2, ESR1, UGT1A3, ANXA2, HRAS, ACSS2, NASP,
MEF2A, CADM1, AKR1C1, PYGL, EGLN3, APEX1, REEP3, PEX19, DNAJC5, GSTA5, CYBB, LAMC2, PRKAR2B, GCHFR, ACADS, CARS1, CDK7, SLC25A5, JAK2, ECI2, NCOA1, PLAU, BHLHE40, GSN, PLA1A,
HSD17B6, PSMC3, FTH1, CYP4B1, SLC2A5, ORM1, SELENOP, G0S2, IL2RA, HBB, TSC22D3, BLTP3B, PLA2G7, APOC3, RND3, SHMT2, PIK3R3, HIGD1A, CCT3, MCM7, LIPG, CDK5, ACSL3, SUCLG1, ATF2,
GRIK5, NPC1L1, SURF4, COQ3, PER1, CYP4A11, UGT1A8, KPNA2, PRC1, ARL6IP1, SDHD, DNAJC9, PRDX6, SLC23A2, RAMP2, GRPEL1, PRODH, ASPA, MSN, PGRMC1, B3GALNT2, LCMT1, DBI, ACAT2, PON2,
AFP, ACADM, PBK, PSMD12, ISYNA1, ENTPD5, CDH13, SLCO2A1, LOXL1, DIO3, FOXQ1, GBE1, FAH, MRAP, BCL6B, DTX4, A2M, SLC2A4, SPDL1, PRKACA, NOCT, SPON2, GFRA1, PIGA, SLC24A2,
SPPL2A, AFMID, TUBB, PTGDS, CPT2, TNFRSF12A, ARHGAP26, TSC22D1, DMGDH, SLC4A4, AS3MT, TDO2, CYB5B, FBP1, F2R, MMP14, FLT1, BCL6, PNLIP, NPAS2, VIPR1, HMGN1, RPS6KA1, ANGPT2, PTER,
GSTA3, FOSB, CNR1, EARS2, ASIC3, RAN, EMP1, PECAM1, PCK2, CTSL, IGFALS, SGK1, PLA2G2A, RXRG, SPHK1, UCP1, KDELR2, TIMM17A, RHOBTB3, DPP3, ABCB4, TPM1, TRAF2, NAT2, EIF4E,
DHFR, FANCB, SERPINA4, ACAD8, IL15RA, TRIM63, GAS2, SELENOM, CD68, TPM3, PSMA1, SHCBP1, TOB1, COQ8A, ACSL5, ABCG1, PLPP3, ST6GAL1, EEF1G, PAICS, MGMT, KCNJ6, SERINC2, NDUFA5, BHMT,
TGFBI, DRD2, RARB, PRNP, PDGFA, MIF, TBXA2R, GRIA2, IGF2R, HADHB, PLSCR2, LDB2, COL4A1, ATP5MC3, CRYM, SESN2, DFFA, DHRS4, HTR3A, SERPING1, PHGDH, HP, HADH, CSF2, CDT1,
TSC2, BDKRB1, FMO5, CADPS2, SCN1B, KNTC1, RPS20, COX6A1, DBT, RPL15, CYP39A1, ADAM15, MEP1B, MCM4, ERN1, GUSB, VDAC1, CALR, TMSB10, CSNK2A1, SLC39A8, AVPR1A, PDCD4, SLC22A3, PRKAA1,
CDKN2C, FGF1, UGT1A7, SLC12A3, DNAJB4, IL23A, CYP2A6, IL33, ZMAT3, SLC25A4, GABRA1, EYA2, AFM, MRPL9, FABP3, CASP6, TSLP, MFGE8, CMPK2, SPTLC2, SGK2, AJUBA, CD47, ID4, TIMP3,
COL11A1, NR2F2, SERPINE2, HOMER1, IFNGR1, TPI1, MGLL, C1QBP, GGH, PFKFB1, RIDA, RPL17, RPS8, MET, CDC20, TTL, BICD2, OSTC, AK4, AMPD3, MYBL2, PNPLA2, CD86, CDKN3, TCF3,
LMO7, PNPLA3, EFNB1, RPL6, CEBPG, GPD2, ACOT2, RBL1, GCK, MLYCD, PHF1, PARM1, NDUFV3, FMO4, TGFA, ANXA5, CSF1R, MCM10, RPL3, SLC13A2, GAB1, DIABLO, VAT1, RPN2, DUSP6,
S100A4, BIK, HSD17B11, APOA5, NEFH, KEAP1, PDE4B, LHFPL2, GAB2, CSTF2, CPSF6, CYP3A7, TTK, BTG1, SLC1A2, NEURL2, GSDME, WNT5A, SLC10A2, ACAT1, EXO1, UQCRC2, ACSL4, FANCL, DCAF8,
EFNA5, H6PD, GNA13, STEAP4, HSPB6, ST3GAL1, CCNB2, AKAP12, NAT8, ACAA1, TSHR, CRIP1, ITGA5, ANGEL2, NT5E, TIMM21, AGXT2, DDHD1, PXMP4, CLPX, DCAF11, ASGR2, PRODH2, UBE2C, NRIP1,
STAT5A, NREP, RAD51AP1, MCM6, RBL2, CCNC, CDA, GM2A, HSPA1B, BRCA1, AURKA, GRIN2A, GGT1, TYMP, FOXM1, TMBIM1, CMTM6, TK2, IGF2BP3, SUV39H1, DEPTOR, BST1, ACTN1, NRP2, STAT5B,
CDH2, DBN1, KIF22, CAD, DLAT, DAP, GINS1, CCNL1, HSP90B1, EIF5, ADA, GATA4, PHLDA1, ALPL, NDRG1, ACAD10, TMEM184B, AZIN1, GLDC, IL1RAP, FSTL1, MAP3K6, ERRFI1, AURKB, PTTG1,
SNTG2, DNASE1, PPP2R5C, OPLAH, CTSS, ACTG1, PROC, KYAT1, CTNNA1, GPAT3, AMACR, ESD, NME2, KPNB1, RETSAT, GDA, PDPK1, VDAC2, PSEN1, GAST, RGS8, SALL1, TOB2, RHBDF2, PHLDB1,
AQP3, CASP12, CXCR4, CES1, PFKL, BDH1, CEP55, TES, EIF4A2, F8, DHX16, ANXA4, WEE1, PRELID3B, GRAMD1C, OMA1, SOD3, S100A10, NTS, PSMD1, ANG, EIF4A1, IRF9, CNN2, TYK2,
PCCB, FOXO3, FADS1, CENPF, SLC2A2, USP18, ACOX2, ZFP36L2, MX2, CROT, TPD52, GSTM3, MMP7, SELENBP1, ADAMTS1, FYN, AGO4, ALKBH7, EPN3, NUDT21, TCF7, PLXNB2, APOOL, DNAJC6, FDX2,
SLC37A4, KIF20B, IER5, SORT1, SMC2, GADD45G, UGDH, HSD17B2, PDIA6, CD9, CCK, IGFBP4, ATF6, PLCG1, ACAA2, PLSCR1, AK2, MELK, PA2G4, ATG5, SSX2IP, MYBBP1A, PCYT1A, SLC3A1, SERPINA10,
NDUFS5, ADD1, HAO1, PMAIP1, ABL1, TXN, SLC20A1, GAS6, BTG3, YWHAG, CD59, GRB10, LGALS3BP, NCAPH, TCF19, P4HA1, NTRK1, USP2, ESYT1, ABHD17A, DHRS7B, ACVR1B, TMCO1, ATP5MF, OPA1,
HDGF, MAN2B1, GNAT1, COL2A1, CKS2, IL17A, NPR3, NR2F1, TNS1, IL1R2, SAT1, GABBR1, FAT1, CKAP2, GNB1, SPAG5, SEC31A, SFXN2, ACSM3, PCYOX1, CHRNE, NCOA2, SLC75A1, PPDPF, CDC42SE2,
GSTO1, GRN, PER2, IDH1, TRIP4, ATP6V1F, NUSAP1, RPL11, WBP1L, MCM3, MAN2B2, MAFF, ATG4B, GPR39, ROCK1, ITGB5, TFDP1, KYNU, TNFAIP3, BUB1, CSF1, KCNJ3, PPIC, AADAC, MAP3K12,
STBD1, SLC20A2, UPB1, TOR3A, RAI14, PDK1, PSMB1, BAG3, UBE2I, RPS6KA3, FOXA2, MAOB, PRKCD, DCN, SLC7A5, SLC5A5, MAP3K5, CYP51A1, ICAM3, FER, CLCN4, FMNL2, FXR2, FUT1, RIOK2,
NEU2, PLTP, PVR, SERPINA3, ABCD3, EFNB2, RPL32, UBE2T, ATP6AP2, BDH2, GTPBP2, UCK2, STXBP1, PCP4L1, SMAD3, HTR2A, CXCL9, ATP1B1, ADAM17, MAPKAPK2, OGDH, ACADVL, ASAH1, RHOA, TALDO1,
BUB1B, BRIP1, SLK, HMGN3, PLEC, AACS, ST3GAL6, C6, DECR2, TNFAIP6, GSTZ1, PLK3, MRPL2, KIFC2, RDH16, AIMP2, PELI2, HPS1, TH, CYP7B1, PHB1, GPC3, PAH, HHIP, NOS1,
CSTF3, TPX2, TIPIN, LATS2, KITLG, ARHGEF3, ATP6V1B2, ARF4, TRIP13, RAB30, PLK1, CXCL5, DLGAP5, TNNI3, CXCL14, SLC1A4, KLF9, ATP1A1, TGFB3, UFD1, APOC2, WDHD1, CPQ, REEP6, PSEN2,
RAF1, IMPA1, H1-10, PSMA6, MBD1, SLC41A2, SLC7A11, TMEM123, GABRA3, TMT1B, RNF125, ADRB2, HMOX2, CRAT, PARK7, GSTK1, CYP24A1, CRH, IER3, SIRT1, CCL4, PLA2G12A, SSR3, CD151, CRY1,
DDAH1, CENPE, RTN4, LIFR, DIPK1C, CDK11B, NTRK2, IGF2, TXNIP, NDUFA9, CCDC6, RBKS, EPHB6, VRK2, SYNJ2BP, ENO3, IKBKG, POLE2, SPTAN1, ELOVL6, SERPINI1, APOM, APOH, CX3CR1, NUDT7,
PPP2R2A, ETFDH, SLC25A37, GPD1, TRIB1, CENPA, TNFRSF1B, CALCA, ARHGEF7, CYC1, CYFIP2, DAPK3, KCNK1, ATP5F1D, FZD4, SNX10, UBE2B, KLKB1, UGP2, SLCO3A1, ELOVL2, REL, ATP2B1, COPS4, RICTOR,
CHKB, TMEFF1, KLF1, MED14, RNPS1, RCOR1, SAT2, SOCS6, MGP, PDGFRA, OCLN, ITGAV, HSPA4L, ALCAM, HADHA, B2M, INMT, ATP5PD, RORC, FXYD5, DPYSL4, PSMC1, NME4, HPCAL1, PPP3R1,
MEOX2, ALDH9A1, EIF4B, DNAL1, ABCC12, LGALS1, PREB, CLPTM1L, MED10, ERBIN, NDUFC2, C2CD2, LYPLAL1, TTC23, LMNA, MAPRE3, SLC6A18, PHKA2, L3MBTL3, RAPGEF4, DDR1, IMPA2, SYP, RGS16, MEF2C,
HELLS, TBX3, DIO2, CCNA1, IRF7, ACTA1, UNC5B, SERPINB9, CCL11, IFI44, BIN1, ALDH18A1, ZFP36, GYS2, FSCN1, FDX1, DTL, COL7A1, MAP1LC3B, SYK, CAPRIN1, HIVEP1, SOAT1, HNRNPDL, BAZ1A,
GPX4, RANBP2, VPS13B, SLC6A20, PLCL1, ULK2, RHEBL1, IDH3G, DCUN1D4, PLIN5, HSBP1, PROS1, SPTBN1, LBP, E2F8, PECR, CBL, RPS3A, ZEB2, DUSP8, NET1, ARPC1B, ST3GAL5, DIAPH1, ARL10,
CCNYL1, ZNF189, ZZZ3, AGER, ZFAND2A, ALDH6A1, DHRS3, ISG15, FGFR1, HSD3B1, CYP11A1, CASP10, SYNE1, C4BPA, MAP4K4, MAP3K7, GPT2, TPM2, SLC15A1, PTMS, UQCRC1, VEGFD, RPL23, EFNB3, NFIC,
CFD, SLC38A2, CBLL1, FBN1, COL18A1, SLC25A24, MASTL, NDUFB3, ECHDC2, PLXNA3, BMP7, ECHDC3, CASP4, SOX13, PRICKLE2, RPS18, RAB15, LYSMD2, F5, F10, CCNF, KIF11, SLC12A2, KRAS, NFKBIE,
HPN, QSOX1, SLC5A3, CHPT1, PBX1, CLCN3, IL6R, ETFB, TM4SF1, PABPC1, VWF, RRM1, NEDD9, TKT, HMMR, CHAC1, NCOR1, SBSPON, REST, PDCL3, ALAD, RCC2, BMP2, MAGED1, DNAJC1,
OAS1, POLD3, AGXT, GPC1, NID1, RSPRY1, ACBD7, CAV2, ANKRD37, MMP8, SLIT2, ETV5, IVD, BCAR3, IDE, MYH9, CXCL3, TUBB3, CCR5, STIP1, RELB, FBXO32, PDIA4, LAMB1, C4B,
DCK, ARL6IP5, CHAF1A, CHAF1B, KCNJ8, RBPMS, PCDH7, ANKRD12, LSP1, RPL4, AMOTL2, TTF2, EZH1, EIF1AX, RYBP, QPRT, PPP2R5A, ABLIM3, KIFC3, AGPAT4, SLC35B1, PPP1R15B, GPHN, CFB, SMAD7,
LMNB1, PFKFB3, GRIA1, CCL7, NBN, ENDOG, PSMA5, LXN, CHORDC1, PALLD, CD83, BNIP3L, HLA-A, DAPK2, ATOSA, ACE, BMP2K, CPLX1, GNAL, CORO1C, EPC1, SEC23A, NDUFS2, RPS27A, SEMA4D,
RAD17, ADSS1, WDR48, HSPB3, GEMIN8, CA1, KCNK15, TMIE, NFKBIB, XRCC1, GLA, RPL13, BGN, SELP, AKR1C3, VEGFC, SLC36A4, ADORA3, PLS3, TPO, LGALS3, ATP6V1A, CRYZ, TXNRD2, NCAPG2,
BAMBI, LOXL2, NIT1, IRGM, FJX1, SAR1A, PPP5C, ASPG, PABPC4, PRMT2, CYP2C18, SLC27A3, PLSCR4, AGTPBP1, TBL1X, TIFA, SYT12, STX1A, TMPO, GJB2, CPT1B, ABCC5, ROCK2, RFC4, SLC34A2,
SLC25A25, MAFK, SIK1, CSRP3, AMBP, IVNS1ABP, DUSP5, CMPK1, TAFA5, GOT1L1, LIN37, DNAJC8, TTLL11, MYL10, DKK1, EZR, PPP1R14B, SLC14A2, RNF19B, PURA, AKR1A1, TLCD1, CLCN5, EIF4G3, PPP1R1B,
MED13L, MSH3, TSPAN4, TMOD1, TCEA3, SLC16A2, RACK1, H3-3B, CIDEC, JUP, DNAJB6, GRM1, GNAQ, TNFAIP8, CSRP2, GINS2, GSTT2, LDHA, FKBP11, AKR7A2, OGT, PTGIS, PPL, ANKRD1, ATP1A2,
TUBA4A, CHRNA4, GJA5, PCYT2, STK10, ATP5PF, PPP2R1B, CAPZB, CLN8, WNT5B, PBX2, SLC44A1, MASP2, TMTC2, PLCG2, AP1S2, LZTFL1, PKM, MAP1B, EEF1A1, IL6ST, NQO2, SLC30A1, ADK, ELF3,
INPP5F, PARP8, ZBED3, PLEKHG1, ARL15, MIMS2, NCF2, ATP5F1C, CRKL, GRIK2, SLC26A1, TIMM23, VASN, PDK3, SPRED1, MAPK4, GMDS, RETREG1, CRIM1, DUSP16, EIF2B4, PALM2AKAP2, ORM2, MT1G, TBXAS1,
TYMS, SCNN1A, PDYN, NPM1, VWA5A, PCSK9, PLD1, CDCA2, DCLK1, GUCY1B1, BARD1, LMCD1, NOLC1, NINJ1, IRAK1, ISG20, EEF2KMT, HSPA4, VAV2, TMED9, KCNK2, KPNA4, FLT4, SERPINF2, KNG1,
HAT1, LPCAT3, ETHE1, ADCY9, KIF3A, CALML4, TRIM28, ABHD3, COL15A1, BACH2, VAMP1, WFS1, TENT5C, GCAT, ZMYND8, ALOX5, PTGES, GRIN3B, TFG, NCAN, PSMB8, SFRP2, CALB1, MTHFSD, ACTG2,
WIPI1, CYP26C1, THUMPD1, SEMA4F, SS18L2, FBXO5, ADCK5, ANLN, FASTKD5, PIK3CA, PIM1, GCGR, NCOA3, MCAM, KCNK5, CPM, COL5A3, CLEC2D, FXYD1, GRM5, DCTPP1, CYP27B1, NRAS, COX8BP, NDUFS8,
AGL, ARHGAP5, LACTB2, DAD1, HNF1A, FADD, CDKN2B, BIRC3, PSMB4, FGG, CAMK2B, CIDEA, SMOX, NCAPG, MALAT1, OSMR, PPARGC1B, ANGPT1, SLC11A2, DDC, SLC6A3, ID1, NDUFS4, TUBA1C, NFATC4,
EFHD2, STAG2, PRDM2, PLPP2, NME7, MYO5B, FAM13A, TMEM64, ARHGEF9, GORASP2, SINHCAF, DCTD, HGS, THNSL1, SNAPC5, DCAF6, GLB1L, LYPD6, NAALAD2, TNC, KATNB1, MEGF9, CCNG2, CKS1B, TGM1,
SFTPB, ADD3, CDC25B, ITGAM, SLC22A11, CFH, TAP2, MAPKAPK3, HSD17B7, CTBP2, ARHGEF2, PAPSS2, VEGFB, PPP1R2, WNK1, SLBP, PRKAB2, CCN4, SLC6A8, HTATIP2, CKAP4, PXMP2, ATIC, CENPN, TUFT1,
TJP3, NDUFA3, SLC39A6, HEXA, NCALD, KLF13, ANXA1, TRIM55, CCNI2, SLX1A, NOL12, ZFAND6, SARAF, S100A6, EPAS1, UCP3, HIPK2, RND1, CLPP, NHERF1, TACC3, LRP3, ZDHHC23, FBXL3, PLXND1,
EFNA2, HPS5, NIT2, MOGS, PRPF3, LOXL4, OIT3, ACY3, PPP1R7, KATNAL1, STAC3, MFSD11, SMYD5, HSPB9, AP3S2, SPAG1, GPR107, BTF3, SARS1, DNAJC12, CALCRL, CENPI, ASGR1, CKB, ACTC1,
GMNN, SERPINA7, BECN1, GAD1, DAP3, ATG7, ALDH3A2, YBX3, MKNK1, MYCBP2, COL6A1, AUH, PNN, ABHD5, SLC27A5, GNB2, POLE, GALM, CSNK2B, CTPS1, INA, HIBADH, ATXN1, KRT23, SERP1,
GJA4, CLTB, SLPI, S1PR3, DRD1, PTTG1IP, GNG3, FLNB, PKNOX2, GPC2, AGPAT1, AMDHD2, ZC2HC1A, NPRL3, NOL6, REPS1, BICC1, PLCXD1, ACP6, SYT13, GPRASP3, PSMB5, ATP7A, LYN, CDCA8,
PLOD2, EIF5A, GUCY1A1, RASD1

Set: Liver Failure, Acute
Link: http://ctdbase.org/detail.go?type=disease&acc=MESH:D017114
